# cardiac vascular smooth muscle cell differentiation (GO:0060947)

Organism: Rattus norvegicus
Source: miEAA, GO Annotations indirect mature

microRNAs (3):
rno-miR-133a-5p, rno-miR-145-5p, rno-miR-9a-5p
